Organism: Rattus norvegicus
Source: Alliance of Genome Resources disease annotations
Evidence codes: IEA electronic annotation

Associated genes (1):
- Rpgrip1 (RPGR interacting protein 1): implicated via orthology, IEA based on RPGRIP1 (Hsa), Rpgrip1 (Mmu)

Disease: Leber congenital amaurosis 6
A Leber congenital amaurosis that is characterized by early photophobia, hypermetropia less than +7 diopters, and visual acuity in the range of 20/400 to count fingers and has material basis in mutation in the RPGRIP1 gene on chromosome 14q11.
Identifier: DOID:0110329
Synonyms: LCA6
Parent terms: is a autosomal recessive disease; is a Leber congenital amaurosis
